Relations of Homo sapiens RABL2A in curated interaction databases, through Pathway Commons

RABL2A interacts with AKAP11 (BioGRID) [PMID 26186194]; ALMS1 (IntAct/BioGRID) [PMID 26186194, 28514442]; BMP2K (IntAct) [PMID 35452674]; BRCA2 (IntAct/BioGRID) [PMID 26186194, 28514442]; CCDC34 (IntAct/BioGRID) [PMID 26186194, 28514442, 33961781]; CCT8L2 (BioGRID) [PMID 33961781]; CEP19 (IntAct/BioGRID) [PMID 25416956, 31515488, 32296183, 33961781]; CEP43 (BioGRID) [PMID 33961781]; EEF1AKMT3 (BioGRID) [PMID 33961781]; ELAVL1 (BioGRID) [PMID 19322201]; FHIT (IntAct/BioGRID) [PMID 28514442]; FIGNL1 (IntAct/BioGRID) [PMID 28514442]; HNRNPCL2 (BioGRID) [PMID 33961781]; IFNA1 (BioGRID) [PMID 33961781]; IFNA13 (BioGRID) [PMID 33961781]; MTO1 (IntAct/BioGRID) [PMID 26186194, 28514442]; PLEKHA4 (BioGRID) [PMID 31091453]; POLA1 (BioGRID) [PMID 26186194]; QKI (BioGRID) [PMID 33961781]; RPP25 (IntAct/BioGRID) [PMID 26186194, 28514442, 33961781]; SEC23IP (IntAct/BioGRID) [PMID 28514442]; SLK (BioGRID) [PMID 22939629]; SMC5 (BioGRID) [PMID 22939629]; SPTAN1 (BioGRID) [PMID 22939629]; SPTBN1 (BioGRID) [PMID 22939629].
RABL2A interacts with TBC1D9B (BioGRID) [PMID 22939629]; TP73 (BioGRID) [PMID 26186194]; TTF2 (BioGRID) [PMID 26186194]; VPS13A (BioGRID) [PMID 26186194].